HIPK1 (homeodomain interacting protein kinase 1)
Homo sapiens, KEA3, PhosphoSitePlus 2021 library

Content: substrates from PhosphoSitePlus

Substrates (2):
- MECP2 (methyl-CpG binding protein 2)
- PAGE4 (PAGE family member 4)
